GO term: D-gluconate metabolic process
Species: Aspergillus nidulans FGSC A4
Database: Gene Ontology annotations
Description: The chemical reactions and pathways involving D-gluconate, the anion of D-gluconic acid, the aldonic acid derived from glucose.
Identifier: GO:0019521
Synonyms: D-gluconate metabolism
Parent terms: is a carbohydrate metabolic process; is a monocarboxylic acid metabolic process
Aspect: biological process
Evidence codes: IBA biological aspect of ancestor

Genes annotated directly (1):
- ANIA_03641 (gluconokinase gukA): involved in, IBA
